Disease: combined oxidative phosphorylation deficiency 18
Species: Mus musculus
Database: Alliance of Genome Resources disease annotations
Description: A combined oxidative phosphorylation deficiency characterized by intrauterine growth retardation, hypotonia, visual impairment, speech delay, and lactic acidosis that has material basis in homozygous or compound heterozygous mutation in the SFXN4 gene on chromosome 10q26.11.
Identifier: DOID:0111484
Synonyms: COXPD18; growth and developmental delay-hypotonia-vision impairment-lactic acidosis syndrome; SFXN4-RELATED CONDITION
Parent terms: is a autosomal recessive disease; is a combined oxidative phosphorylation deficiency
Evidence codes: IEA electronic annotation

Associated genes (1):
- Sfxn4 (sideroflexin 4): implicated via orthology, IEA based on SFXN4 (Hsa)
